Set: constrains
Species: Homo sapiens
Database: Harmonizome dataset GeneRIF Biological Term Annotations
Set type: biological term
Association: gene-biological term associations from literature-supported statements describing functions of genes
Measurement: association by literature curation

Genes (10):
ERBB3 AVPR1A SNCA PLK1 RHOA GATA3 IL10 CSF3 CDKN2C PRL
